noradrenergic neuron differentiation
Macaca mulatta, Gene Ontology annotations

The process in which a relatively unspecialized cell acquires specialized features of an noradrenergic neuron, a neuron that secretes noradrenaline.

Identifier: GO:0003357
Synonyms: norepinephrine secreting neuron differentiation
Parent terms: is a neuron differentiation
Child terms with annotated genes: noradrenergic neuron development (3); noradrenergic neuron fate commitment (1)
Aspect: biological process
Evidence codes: IEA electronic annotation

Genes annotated directly: involved in, IEA (4):
EDN1, EDNRA, SOX11, SOX4

Further genes annotated to more specific terms (3):
- ASCL1 (achaete-scute family bHLH transcription factor 1)
- INSM1 (INSM transcriptional repressor 1)
- PHOX2B (paired like homeobox 2B)
